# Pararosaniline

Organism: Homo sapiens
Source: DSigDB
Evidence: PubChem bioassay activity

Targets (24):
- ABHD5 (abhydrolase domain containing 5, lysophosphatidic acid acyltransferase)
- APOBEC3G (apolipoprotein B mRNA editing enzyme catalytic subunit 3G): Average IC50 3.43 uM
- ATXN2 (ataxin 2): Potency 28.1838 uM
- CCR6 (C-C motif chemokine receptor 6)
- CYP1A2 (cytochrome P450 family 1 subfamily A member 2)
- CYP2D6 (cytochrome P450 family 2 subfamily D member 6 (gene/pseudogene)): Potency 1.5849 uM
- CYP3A4 (cytochrome P450 family 3 subfamily A member 4): Potency 3.1623 uM
- HIF1A (hypoxia inducible factor 1 subunit alpha): Potency 1.5849 uM
- HNF4A (hepatocyte nuclear factor 4 alpha)
- HTR5A (5-hydroxytryptamine receptor 5A)
- IDH1 (isocitrate dehydrogenase (NADP(+)) 1): Potency 23.1093 uM
- MAPT (microtubule associated protein tau): Potency 1.63 uM; 2nd Test Concentration 6.4 uM
- MLLT3 (MLLT3 super elongation complex subunit): AC50_uM 6.08 uM
- NCOA3 (nuclear receptor coactivator 3)
- NFE2L2 (NFE2 like bZIP transcription factor 2): Potency 7.3078 uM
- NR2F2 (nuclear receptor subfamily 2 group F member 2)
- NR5A1 (nuclear receptor subfamily 5 group A member 1)
- NR5A2 (nuclear receptor subfamily 5 group A member 2)
- PLA2G3 (phospholipase A2 group III)
- PLIN5 (perilipin 5)
- RACGAP1 (Rac GTPase activating protein 1): IC50 98.01 uM
- SELE (selectin E)
- SNCA (synuclein alpha): Potency 2.32274 uM
- TDP1 (tyrosyl-DNA phosphodiesterase 1): Potency 2.9093 uM; Potency 3.2643 uM
